refractory multiple myeloma
Homo sapiens, DisGeNET, all sources

UMLS: C4551538
Class: Neoplastic Process

Score 0.1 to 0.3 (1):
CD38

Score below 0.1, mostly text-mined (49):
TNFRSF17, SLAMF7, ARR3, CASR, CXADR, PRKAR1A, SPG7, NR1I3, TRIM13, CXADRP1, CD19, HSPA5, SLAMF1, SLC5A5, CXCR4, TNFSF10, CRBN, BCL2, BID, BTK, CTRL, FCGRT, HIF1A, HSP90AA1, MCL1,
MET, MTHFR, CEACAM6, PCNA, PTPRC, RAF1, SDC1, TNF, TP53, HIRA, NSD2, TNFSF13, HDAC6, ANP32B, ZHX2, KLRK1, TNFRSF13B, MAPK8IP2, SMUG1, COL18A1, LBH, FCRL5, MIR221, KLRC4-KLRK1
